# GOCC_CONDENSED_CHROMOSOME_CENTROMERIC_REGION

Organism: Mus musculus
Source: MSigDB 2026.2.Mm, GO cellular component

condensed chromosome, centromeric region

Members (170):
Ska2, Cenpk, Kat8, Smarcc2, Nup43, Clasp1, Cenpf, Cdt1, Crebbp, Knl1, Mtbp, Plk2, Ckap5, Tex14, Hjurp, Phf10, Ss18l1, Hnrnpu, Hsf1, Kntc1, Dctn1, Actl6b, Cenpa, Arhgap33os, Smarcc1,
Birc5, Dynll1, Arid2, Spag5, Nup107, Cenpw, Kat2b, Smarce1, Chmp3, Gtf2b, Apc, Sec13, Cenpc1, Ncapg, Ncapd2, Cenpe, Bod1, Dynlt3, Rangap1, Sgo1, Gpatch11, Nsl1, Orc2, Cenpo, Actl6a,
Dync1li2, Spdl1, Dync1i1, Cenph, Cenpu, Trappc12, Sycp2l, Cenpv, Chmp6, Cenpq, Anapc16, Chmp2b, Itgb3bp, Lrwd1, Nek2, Kat5, Plk5, Psen1, Incenp, Aurkc, Atrx, Sin3a, Champ1, Cenpb, Aurka,
Pinx1, Spc25, Cdc20, Pafah1b1, Chmp5, Cenpx, Aurkb, Actb, Firrm, Cbx5, Kif2c, Chmp4c, Chmp1b, Wapl, Zfp207, Tpr, Meaf6, Mtcl1, Smarcb1, Chmp1a, Chmp4b, Seh1l, Nup133, Rec8, Cenpt,
Mad2l1, Chmp2a, Brd7, Cenpm, Trp53bp1, Bub1b, Kmt5b, Sgo2b, Sycp3, Nup37, Psen2, Ppp1r12a, Nde1, Ska3, Smarca4, Ndel1, Plk1, Spout1, Cebpb, Meikin, Clasp2, Cenpi, Sgo2a, Dctn2, Dctn4,
Knstrn, Zwint, Prpf4b, Fbxo28, H3f3c, Pmf1, Ttk, Phf2, Nup160, Cenpn, Xpo1, Nuf2, Ndc80, Zwilch, Nup98, Mad1l1, Fbxw11, Chmp7, Cenpl, Pbrm1, Kif18a, Mis12, Zw10, Smarcd1, Kmt5c,
Plk3, Dync1li1, Rassf2, Smc1a, Ahctf1, Nup85, Cenps, Bub1, Sugt1, Cbx3, Smarcd2, Dsn1, Cenpp, Spc24, Ncapd3, Sycp2, Ska1, Ccnb1, Zfp276, Bub3

Exact source: GO:0000779
